Spondylolisthesis (HP:0003302)
Homo sapiens, Enrichr library Human Phenotype Ontology

Set type: genes associated with a phenotype
Resource: http://www.human-phenotype-ontology.org/

Genes (9):
- AGA (aspartylglucosaminidase)
- KANSL1 (KAT8 regulatory NSL complex subunit 1)
- FBN1 (fibrillin 1)
- TGFB2 (transforming growth factor beta 2)
- CTSK (cathepsin K)
- ZNF469 (zinc finger protein 469)
- MAN2B1 (mannosidase alpha class 2B member 1)
- SMAD3 (SMAD family member 3)
- RUNX2 (RUNX family transcription factor 2)
